Organism: Homo sapiens
Source: DisGeNET, curated associations
Class: Congenital Abnormality

Associated genes (25):
- TRAIP (TRAF interacting protein): score 0.61; CTD, GENOMICS_ENGLAND; 1 papers
- ORC1 (origin recognition complex subunit 1): score 0.45; CTD; 1 papers
- XRCC4 (X-ray repair cross complementing 4): score 0.44; GENOMICS_ENGLAND; 1 papers
- POC1A (POC1 centriolar protein A): score 0.44; GENOMICS_ENGLAND; 1 papers
- WDR4 (WDR4 tRNA N7-guanosine methyltransferase non-catalytic subunit): score 0.42; GENOMICS_ENGLAND; 1 papers
- LARP7 (La ribonucleoprotein 7, transcriptional regulator): score 0.42; GENOMICS_ENGLAND; 1 papers
- TG (thyroglobulin): score 0.41; CTD; 1 papers
- AMMECR1 (AMMECR nuclear protein 1): score 0.41; GENOMICS_ENGLAND; 1 papers
- PLK4 (polo like kinase 4): score 0.41; CTD; 1 papers
- SIN3A (SIN3 transcription regulator family member A): score 0.41; CTD; 1 papers
- FBXL3 (F-box and leucine rich repeat protein 3): score 0.41; GENOMICS_ENGLAND; 1 papers
- DONSON (DNA replication fork stabilization factor DONSON): score 0.41; CTD; 1 papers
- GMNN (geminin DNA replication inhibitor): score 0.41; GENOMICS_ENGLAND; 1 papers
- ERCC4 (ERCC excision repair 4, endonuclease catalytic subunit): score 0.40; GENOMICS_ENGLAND; 0 papers
- EIF4A3 (eukaryotic translation initiation factor 4A3): score 0.40; GENOMICS_ENGLAND; 1 papers
- WNT4 (Wnt family member 4): score 0.40; CTD; 1 papers
- PUS7 (pseudouridine synthase 7): score 0.40; GENOMICS_ENGLAND; 1 papers
- RSPH4A (radial spoke head component 4A): score 0.40; GENOMICS_ENGLAND; 1 papers
- IGFALS (insulin like growth factor binding protein acid labile subunit): score 0.35; GENOMICS_ENGLAND; 1 papers
- IQSEC1 (IQ motif and Sec7 domain ArfGEF 1): score 0.31; GENOMICS_ENGLAND; 1 papers
- KDM3B (lysine demethylase 3B): score 0.31; GENOMICS_ENGLAND; 1 papers
- HAPLN1 (hyaluronan and proteoglycan link protein 1): score 0.30; CTD; 1 papers
- DNMT3A (DNA methyltransferase 3 alpha): score 0.30; CTD; 1 papers
- SLC2A2 (solute carrier family 2 member 2): score 0.30; GENOMICS_ENGLAND; 1 papers
- SLC10A7 (solute carrier family 10 member 7): score 0.30; GENOMICS_ENGLAND; 1 papers

Disease: Dwarfism
UMLS: C0013336
